Organism: Homo sapiens
Source: Enrichr library Rummagene signatures
Set type: gene sets mined from supplementary tables of open-access papers
Resource: https://rummagene.com/

Labelled up (71):
LXN, GADD45A, GYPA, GATA1, NPL, HCN3, RELN, SNCA, CLCN3, HEMGN, RGCC, HAPLN1, SELENBP1, HBG2, MIMS2, ERMAP, AKR1C1, CPEB4, KLF1, TAL1, CDH11, SLC4A1, KLF3, GYPC, HBG1,
DAAM1, CCND3, HBD, ALAS2, SLC25A37, MBD2, AKR1C2, PCDH17, FAXDC2, PPP1R14C, TLCD4, RHAG, SMAD6, SYNPO2, XK, RARA, NFE2, BLVRB, SPTA1, FZD4, GATA2, ANK1, GYPB, GFI1B, PLEK,
AKR1C4, FECH, CITED2, GYPE, HBE1, ABCB10, HBA1, TENT5C, AKR1C3, BMP2K, EPB42, ADA, HBZ, TUBB1, LMO2, HBA2, HBB, ICAM4, CPOX, MYL4, HEY1

Set: PMC2258184-gb-2007-8-11-r240-S8.xls-up Regulated ES To BL-Symbol
Study: PMC2258184
